PCDHA12
Homo sapiens, Enrichr library BioPlex 2017

Set type: proteins that physically interact with the named protein or belong to its complex
Resource: http://bioplex.hms.harvard.edu/

Genes (32):
EIF2AK3 MLYCD ADGRL1 LONP2 NEK4 PPOX RPL23 ATP2A3 PCDHA10 ZNF518A ABCB6 PAM16 EPHB4 FAM162A C2CD2L LTBP1 ACAD10 CNNM1 TCEAL2 IL1RAP MXRA7 FRMD5 AGAP1 INTS4 DHFR2
KLRG2 PCDHA4 PCDHA11 CYP2S1 TMEM192 INTS5 CENPN
